GO term: regulation of phosphatidylinositol 3-kinase/protein kinase B signal transduction
Species: Aspergillus nidulans FGSC A4
Database: Gene Ontology annotations
Description: Any process that modulates the frequency, rate or extent of phosphatidylinositol 3-kinase/protein kinase B signal transduction.
Identifier: GO:0051896
Synonyms: regulation of phosphatidylinositol 3-kinase signaling/protein kinase B signal transduction; regulation of PI3K-PKB/Akt pathway; regulation of PI3K/Akt signal transduction; regulation of PI3K/PKB signal transduction
Parent terms: is a regulation of intracellular signal transduction
Regulates: regulates phosphatidylinositol 3-kinase/protein kinase B signal transduction
Child terms with annotated genes: positive regulation of phosphatidylinositol 3-kinase/protein kinase B signal transduction (1)
Aspect: biological process
Evidence codes: IBA biological aspect of ancestor

Genes annotated directly (1):
- ANIA_10780 (putative phosphatidylinositol-3,4,5-trisphosphate 3-phosphatase): involved in, IBA

Further genes annotated to more specific terms (1):
ANIA_10756
